tracheobronchial smooth muscle cell, trachea
Homo sapiens, Human Reference Atlas ASCT+B tables

Located in: trachealis
Organ: trachea

Gene markers (10):
ACTA2, CNN1, COL1A2, DCN, DES, LGR6, MFAP4, MYH11, PLN, SACK1D

Protein markers (4):
- TAGLN (transgelin)
- CNN1 (calponin 1)
- ACTA2 (actin alpha 2, smooth muscle)
- LGR6 (leucine rich repeat containing G protein-coupled receptor 6)
